Phenotype: cardiac interstitial fibrosis
Species: Rattus norvegicus
Database: Rat Genome Database, Mammalian Phenotype annotations
Description: formation of fibrous tissue within the interstices of the heart as a result of repair or a reactive process
Identifier: MP:0005608
Synonyms: interstitial fibrosis of the heart
Parent terms: is a cardiac fibrosis; is a abnormal extracellular matrix morphology

Genes whose perturbation gives this phenotype (3):
- Dmd (dystrophin): PMID:41502415
- Ubd (ubiquitin like modifier D): PMID:29438664
- Zbtb16 (zinc finger and BTB domain containing 16): PMID:28396530
